Organism: Rattus norvegicus
Source: Gene Ontology annotations
Aspect: biological process
Evidence codes: ISO sequence orthology

Genes annotated directly (1):
- Arid1a (AT-rich interaction domain 1A): acts upstream of or within, ISO

GO term: optic cup formation involved in camera-type eye development
The developmental process pertaining to the initial formation of the optic cup, a two-walled vesicle formed from the optic vesicle.
Identifier: GO:0003408
Parent terms: is a anatomical structure formation involved in morphogenesis; part of optic cup morphogenesis involved in camera-type eye development
